endoplasmic reticulum-Golgi intermediate compartment
Danio rerio, Gene Ontology annotations

A complex system of membrane-bounded compartments located between endoplasmic reticulum (ER) and the Golgi complex, with a distinctive membrane protein composition; involved in ER-to-Golgi and Golgi-to-ER transport.

Identifier: GO:0005793
Synonyms: EGTC; endoplasmic reticulum-Golgi transport container; ER-Golgi intermediate compartment; ER-Golgi transport container; ERGIC; pre-Golgi intermediate compartment
Parent terms: is a intracellular membrane-bounded organelle; part of cytoplasm
Child terms with annotated genes: endoplasmic reticulum-Golgi intermediate compartment membrane (21)
Aspect: cellular component
Evidence codes: IBA biological aspect of ancestor; IEA electronic annotation; ISS sequence or structural similarity

Genes annotated directly (4):
- prom1a (prominin 1a): located in, ISS; IEA
- vma22 (vacuolar ATPase assembly factor VMA22): located in, ISS; IEA
- yif1b (Yip1 interacting factor homolog B (S. cerevisiae)): is active in, IBA | located in, ISS
- trappc2 (trafficking protein particle complex subunit 2): located in, ISS; IEA

Genes annotated directly: is active in, IBA (10):
- copg2 (coat protein complex I subunit gamma 2)
- golgb1 (golgin B1)
- lman2 (lectin, mannose binding 2)
- mgat4b (alpha-1,3-mannosyl-glycoprotein 4-beta-N-acetylglucosaminyltransferase B)
- nucb1 (nucleobindin 1)
- surf4 (surfeit 4)
- tmed2 (transmembrane p24 trafficking protein 2)
- tmed6 (transmembrane p24 trafficking protein 6)
- tmed7 (transmembrane p24 trafficking protein 7)
- yif1a (Yip1 interacting factor homolog A (S. cerevisiae))

Genes annotated directly: located in, IEA (4):
trappc12, lman1, mppe1, gbf1

Further genes annotated to more specific terms (14):
ergic3, sec22bb, vma21, vmp1, zdhhc20a, lamp5, ergic1, sting1, plpp3, sec22ba, tmed5, golga2, ergic2, si:ch211-225b10.3
